Organism: Homo sapiens
Source: Enrichr library Virus-Host PPI P-HIPSTer 2020
Set type: human proteins that interact, or are predicted to interact, with a virus or viral protein
Resource: http://phipster.org/

Genes (110):
RB1, SIRT1, PABPC4L, CTNNB1, HSP90AA1, SRSF12, NONO, NOL8, YWHAE, DAAM1, RBL2, DAZ2, CELF1, CDK2, PTBP3, GSK3B, SART3, GRSF1, ITGA4, CD8A, RBMY1E, SNRPB2, SF3B6, FASLG, SFN,
SRPK2, DIAPH1, ATM, FN1, PTBP2, SRC, NPM1, DAZ3, EZR, MIF, EVL, TRIB3, YWHAB, PABPC4, SRSF9, TP53, CSNK2A1, BRDT, BAG3, U2AF2, EP300, HNRNPA0, PABPC5, RBM25, PFAS,
YWHAH, PTBP1, BRD4, HNRNPA1, RBM10, SRSF4, B2M, DOT1L, SUPT5H, RBL1, SRSF1, HNRNPR, SUMO2, HNRNPH2, ENAH, MSN, NUCLEOLIN, SREK1, VCAM1, EIF3G, TIAL1, LRRK2, ELAVL1, TRNAU1AP, MEX3C,
SYNCRIP, TRIM28, ARHGEF11, APP, RPS20, TRAF6, DIDO1, SYVN1, HNRNPA3, STAT3, BRCA1, YWHAG, RPL24, CELF5, STAT1, HNRNPK, RBM8A, YWHAQ, YWHAZ, UBD, RBM4, EGFR, LARP7, ARHGEF4, RBM20,
DYNLL1, RBM45, ACYP1, RBM38, SRSF2, VARS1, RBM27, TARS1, GRB2, TDRKH

Set: Human papillomavirus type 53 early protein (gene: E2)
